Organism: Schizosaccharomyces pombe
Source: Gene Ontology annotations
Aspect: molecular function
Evidence codes: IDA direct assay

Genes annotated directly (1):
- rtf1 (RNA polymerase I termination factor Rtf1): enables, IDA PMID:18723894

Further genes annotated to more specific terms (2):
- reb1 (RNA polymerase I transcription termination factor/ RNA polymerase II transcription factor Reb1)
- sap1 (switch-activating protein Sap1)

GO term: replication fork barrier binding
Binding to replication fork barriers, sites that inhibit the progress of replication forks.
Identifier: GO:0031634
Parent terms: is a sequence-specific double-stranded DNA binding
Child terms with annotated genes: rDNA spacer replication fork barrier binding (2)
